# PD229621

Organism: Homo sapiens
Source: Probes & Drugs

Targets (5):
- CYP1A2 (cytochrome P450 family 1 subfamily A member 2): biochemical pActivity 4.8
- CYP2C19 (cytochrome P450 family 2 subfamily C member 19): biochemical pActivity 5.85
- CYP2C9 (cytochrome P450 family 2 subfamily C member 9): biochemical pActivity 4.65
- CYP3A4 (cytochrome P450 family 3 subfamily A member 4): biochemical pActivity 5.15
- GAA (alpha glucosidase): biochemical pActivity 5.25
